Phenotype: decreased circulating HDL cholesterol level
Species: Mus musculus
Database: Mouse Genome Informatics, Mammalian Phenotype annotations of single-gene genotypes
Description: reduced amount in the blood of the small lipoprotein:cholesterol complex that transports cholesterol out of the arteries and to the liver for reprocessing or excretion
Identifier: MP:0000186
Synonyms: low circulating HDL cholesterol level; reduced circulating HDL level
Parent terms: is a abnormal circulating HDL cholesterol level; is a decreased circulating cholesterol level

Genes whose perturbation gives this phenotype (243):
- Abca1: Abca1<tm1Wpfl>/Abca1<tm1Wpfl> PMID:10980140; Abca1<tm1Wpfl>/Abca1<+> PMID:10980140; Abca1<tm1Jdm>/Abca1<tm1Jdm> PMID:10655069; 6 more
- Abca7: Abca7<tm1Frm>/Abca7<tm1Frm> PMID:15550377
- Abca8b: Abca8b<tm1a(EUCOMM)Wtsi>/Abca8b<tm1a(EUCOMM)Wtsi> PMID:28882873
- Abcb4: Abcb4<em1(IMPC)H>/Abcb4<em1(IMPC)H>
- Abcc6: Abcc6<tm1Aabb>/Abcc6<tm1Aabb> PMID:15888484
- Abhd14a: Abhd14a<tm2a(EUCOMM)Wtsi>/Abhd14a<tm2a(EUCOMM)Wtsi>
- Acads: Acads<Hdlq8-C57BL/6J>/Acads<Hdlq8-C57BL/6J> PMID:12805272
- Acot11: Acot11<tm1Deco>/Acot11<tm1Deco> PMID:22427358
- Acsl5: Acsl5<tm1.1(KOMP)Vlcg>/Acsl5<tm1.1(KOMP)Vlcg>
- Actb: Actb<tm3.1(Sirt1)Npa>/Actb<+> PMID:17877786
- Adipor2: Adipor2<tm1Dgen>/Adipor2<tm1Dgen> PMID:17327425; Adipor2<tm2Dgen>/Adipor2<tm2Dgen> PMID:17068142
- Ahrr: Ahrr<tm1b(KOMP)Wtsi>/Ahrr<+>
- Akap9: Akap9<tm1a(KOMP)Wtsi>/Akap9<+>; Akap9<tm1a(KOMP)Wtsi>/Akap9<+> PMID:24652767
- Aldh2: Aldh2<tm1a(EUCOMM)Wtsi>/Aldh2<tm1a(EUCOMM)Wtsi>
- Aldoc: Aldoc<tm1.1(KOMP)Vlcg>/Aldoc<tm1.1(KOMP)Vlcg> PMID:38417553
- Angptl3 (angiopoietin-like 3): Angptl3<hypl>/Angptl3<hypl> PMID:11788823; Angptl3<tm2b(KOMP)Wtsi>/Angptl3<tm2b(KOMP)Wtsi>
- Angptl4: Angptl4<Gt(OST352973)Lex>/Angptl4<Gt(OST352973)Lex> PMID:17609370; Angptl4<tm1Lex>/Angptl4<tm1Lex> PMID:17609370
- Anp32b: Anp32b<tm1Mak>/Anp32b<tm1Mak> PMID:26558540
- Apoa1 (apolipoprotein A-I): Apoa1<tm2(APOA1)Prli>/Apoa1<tm2(APOA1)Prli> PMID:12471038; Apoa1<tm1Unc>/Apoa1<tm1Unc> PMID:9795222; Apoa1<tm1Unc>/Apoa1<tm1Unc> PMID:1496008; 4 more
- Apoa2 (apolipoprotein A-II): Apoa2<tm1Bres>/Apoa2<tm1Bres> PMID:8962133
- Apoa4: Apoa4<tm1Bres>/Apoa4<tm1Bres> PMID:9323588
- Apob: Apob<tm1Unc>/Apob<tm1Unc> PMID:8460149; Apob<tm1Unc>/Apob<+> PMID:8460149; Apob<tm3Sgy>/Apob<+> PMID:7878058; 3 more
- Apobec1: Apobec1<tm1Rub>/Apobec1<tm1Rub> PMID:8692961; Apobec1<tm1Chan>/Apobec1<tm1Chan> PMID:8824235
- Apoc2: Apoc2<em1Arem>/Apoc2<em1Arem> PMID:26574515; Apoc2<em2Arem>/Apoc2<em2Arem> PMID:26574515
- Apoc3 (apolipoprotein C-III): Apoc3<tm1Unc>/Apoc3<+> PMID:8089130; Apoc3<tm1Unc>/Apoc3<tm1Unc> PMID:8089130
- Apoc4: Apoc4<tm1.1(KOMP)Mbp>/Apoc4<tm1.1(KOMP)Mbp>
- Apoe: Apoe<tm1Unc>/Apoe<tm1Unc> PMID:15096538; Apoe<tm1Bres>/Apoe<tm1Bres> PMID:9294211; Apoe<tm1Unc>/Apoe<tm1Unc> PMID:1411543; 2 more
- Apol6: Apol6<em1Hsul>/Apol6<em1Hsul> PMID:38167864
- Apom: Apom<tm1Stf>/Apom<tm1Stf> PMID:18381283
- Arv1: Arv1<tm1.2Radr>/Arv1<tm1.2Radr> PMID:26479315; Arv1<tm1.2Geno>/Arv1<tm1.2Geno> PMID:29491146
- Atad2b: Atad2b<tm1b(EUCOMM)Hmgu>/Atad2b<tm1b(EUCOMM)Hmgu>
- Atad3a: Atad3a<tm1a(KOMP)Wtsi>/Atad3a<+>
- Atg4b: Atg4b<tm1b(EUCOMM)Hmgu>/Atg4b<tm1b(EUCOMM)Hmgu>
- Atp13a3: Atp13a3<em1(IMPC)J>/Atp13a3<em1(IMPC)J>
- Atp8b1: Atp8b1<em1(IMPC)Tcp>/Atp8b1<em1(IMPC)Tcp>
- Baat: Baat<em1(IMPC)Mbp>/Baat<em1(IMPC)Mbp>
- Baz1b: Baz1b<tm2a(KOMP)Wtsi>/Baz1b<+>
- Bcorl1: Bcorl1<em1(IMPC)Tcp>/Y
- Becn1: Becn1<tm1b(KOMP)Wtsi>/Becn1<+>
- Bhlhe40: Bhlhe40<tm1b(KOMP)Wtsi>/Bhlhe40<tm1b(KOMP)Wtsi>
- Bhmt: Bhmt<tm1.2Zei>/Bhmt<tm1.2Zei> PMID:21878621
- Bmal1: Bmal1<tm1.2Shbi>/Bmal1<tm1.2Shbi> PMID:21966465
- C1qtnf1: C1qtnf1<em1(IMPC)Mbp>/C1qtnf1<em1(IMPC)Mbp>
- C1qtnf2: C1qtnf2<tm1Lex>/C1qtnf2<tm1Lex> PMID:31439668
- C2cd4b: C2cd4b<em1(IMPC)Wtsi>/C2cd4b<em1(IMPC)Wtsi>
- Camsap3: Camsap3<tm1a(EUCOMM)Wtsi>/Camsap3<tm1a(EUCOMM)Wtsi>; Camsap3<tm1a(EUCOMM)Wtsi>/Camsap3<+>
- Cbx6: Cbx6<tm1a(EUCOMM)Wtsi>/Cbx6<tm1a(EUCOMM)Wtsi>
- Cdk12 (cyclin dependent kinase 12): Cdk12<em1(IMPC)Tcp>/Cdk12<+>
- Cenph: Cenph<tm1b(EUCOMM)Hmgu>/Cenph<+>
- Cenpo (centromere protein O): Cenpo<tm1b(KOMP)Mbp>/Cenpo<+>
- Clcn1: Clcn1<em1(IMPC)Mbp>/Clcn1<em1(IMPC)Mbp>
- Clps: Clps<tm2.1Lowe>/Clps<tm2.1Lowe> PMID:19622781
- Col18a1: Col18a1<tm1.1(KOMP)Vlcg>/Col18a1<tm1.1(KOMP)Vlcg>
- Cracdl: Cracdl<tm1b(KOMP)Wtsi>/Cracdl<tm1b(KOMP)Wtsi>
- Csmd3 (CUB and Sushi multiple domains 3): Csmd3<em1(IMPC)Mbp>/Csmd3<em1(IMPC)Mbp>
- Csnk2a2: Csnk2a2<em1(IMPC)Mbp>/Csnk2a2<em1(IMPC)Mbp>
- Ctsa: Ctsa<tm2b(EUCOMM)Hmgu>/Ctsa<tm2b(EUCOMM)Hmgu>
- Cyp27a1: Cyp27a1<tm1.1(KOMP)Vlcg>/Cyp27a1<tm1.1(KOMP)Vlcg>
- Cyp2c29: Cyp2c<tm1104Arte>/Cyp2c<tm1104Arte> PMID:22918969
- Dbn1: Dbn1<tm1a(KOMP)Wtsi>/Dbn1<tm1a(KOMP)Wtsi>
- Dbnl: Dbnl<tm1b(KOMP)Wtsi>/Dbnl<tm1b(KOMP)Wtsi>
- Dcun1d3: Dcun1d3<em1(IMPC)Wtsi>/Dcun1d3<em1(IMPC)Wtsi>
- Dennd5b: Dennd5b<em1Smgo>/Dennd5b<em1Smgo> PMID:30837651; Dennd5b<em1(IMPC)Tcp>/Dennd5b<em1(IMPC)Tcp>
- Dnmt3a: Dnmt3a<tm1b(KOMP)Wtsi>/Dnmt3a<+>
- Dusp16: Dusp16<em1(IMPC)Tcp>/Dusp16<em1(IMPC)Tcp>
- Dusp7: Dusp7<tm1(KOMP)Wtsi>/Dusp7<tm1(KOMP)Wtsi>
- Dym: Dym<em1(IMPC)Tcp>/Dym<em1(IMPC)Tcp>
- Eif4e3: Eif4e3<tm1a(KOMP)Wtsi>/Eif4e3<tm1a(KOMP)Wtsi>
- Elk4: Elk4<tm1a(EUCOMM)Wtsi>/Elk4<tm1a(EUCOMM)Wtsi>
- Elmod1 (ELMO/CED-12 domain containing 1): Elmod1<tm1a(EUCOMM)Hmgu>/Elmod1<tm1a(EUCOMM)Hmgu>
- Emcn: Emcn<em1(IMPC)Wtsi>/Emcn<em1(IMPC)Wtsi>
- Enc1 (ectodermal-neural cortex 1): Enc1<tm1a(EUCOMM)Wtsi>/Enc1<tm1a(EUCOMM)Wtsi>
- Etv6: Etv6<em1(IMPC)Rbrc>/Etv6<+>
- Fa2h: Fa2h<em1(IMPC)Mbp>/Fa2h<em1(IMPC)Mbp>
- Fam117b: Fam117b<tm1a(EUCOMM)Wtsi>/Fam117b<tm1a(EUCOMM)Wtsi>
- Fam161a: Fam161a<tm1b(KOMP)Wtsi>/Fam161a<tm1b(KOMP)Wtsi>
- Far2: Far2<tm2b(KOMP)Wtsi>/Far2<tm2b(KOMP)Wtsi>
- Fbf1: Fbf1<tm1a(EUCOMM)Wtsi>/Fbf1<tm1a(EUCOMM)Wtsi>
- Fgl1 (fibrinogen-like protein 1): Fgl1<tm1Cuko>/Fgl1<tm1Cuko> PMID:23483972
- Fmo5: Fmo5<tm1Eshe>/Fmo5<tm1Eshe> PMID:26049045
- Foxa1: Foxa1<tm1Stf>/Foxa1<+> PMID:18381283
- Galnt2: Galnt2<tm1.2Mrl>/Galnt2<tm1.2Mrl> PMID:27508872
- Gc: Gc<tm1.1(KOMP)Vlcg>/Gc<tm1.1(KOMP)Vlcg>
- Gda: Gda<tm1a(KOMP)Wtsi>/Gda<tm1a(KOMP)Wtsi>
- Gena360: Gena360/Gena360<+> PMID:12420138
- Ghr: Ghr<tm1Jjk>/Ghr<tm1Jjk> PMID:16174655
- Gpam: Gpam<tm1Rcol>/Gpam<tm1Rcol> PMID:12417724
- Gpihbp1: Gpihbp1<tm1Sgy>/Gpihbp1<tm1Sgy> PMID:17403372
- Gpr146: Gpr146<em1(IMPC)H>/Gpr146<em1(IMPC)H>
- Gulo: Gulo<tm1Mae>/Gulo<tm1Mae> PMID:10639167
- Hif1an: Hif1an<tm1.2Rsjo>/Hif1an<tm1.2Rsjo> PMID:20399150
- Hlb206: Hlb206/?
- Hlb216: Hlb216/?
- Hlb237: Hlb237/?
- hlb241: hlb241/?
- Hlb252: Hlb252/?
- Hlb295: Hlb295/?
- Hpn: Hpn<Hlb320>/?; Hpn<Hlb320>/Hpn<Hlb320> PMID:22912808; Hpn<Hlb320>/Hpn<+> PMID:22912808
- Hr: Hr<em1(IMPC)H>/Hr<em1(IMPC)H>
- Il2ra: Il2ra<tm1b(EUCOMM)Wtsi>/Il2ra<tm1b(EUCOMM)Wtsi>
- Ilrun: Ilrun<tm1a(KOMP)Wtsi>/Ilrun<tm1a(KOMP)Wtsi> PMID:32912065
- Irs1: Irs1<tm1Tka>/Irs1<tm1Tka> PMID:9541510
- Kat2b: Kat2b<em1(IMPC)Wtsi>/Kat2b<em1(IMPC)Wtsi>
- Kcne3: Kcne3<tm1Gwab>/Kcne3<tm1Gwab> PMID:24225147
- Kics2: Kics2<tm1b(KOMP)Wtsi>/Kics2<tm1b(KOMP)Wtsi>
- Kit: Kit<Mhdasco5>/Kit<Mhdasco5> PMID:17612398
- Krt7: Krt7<tm1b(KOMP)Wtsi>/Krt7<tm1b(KOMP)Wtsi>
- Krtap17-1: Krtap17-1<tm1.1(KOMP)Vlcg>/Krtap17-1<tm1.1(KOMP)Vlcg>
- Lactb: Lactb<tm1.1(KOMP)Mbp>/Lactb<tm1.1(KOMP)Mbp>
- Larp1: Larp1<em1(IMPC)Mbp>/Larp1<+>
- Lcat: Lcat<tm1Nsa>/Lcat<tm1Nsa> PMID:9054454; Lcat<tm1Nsa>/Lcat<+> PMID:9054454; Lcat<tm1Nsa>/Lcat<tm1Nsa> PMID:11278414; 2 more
- Lch: Lch/Lch<+> PMID:12420138
- Lch2: Lch2/Lch2<+> PMID:12420138
- Ldha (lactate dehydrogenase A): Ldha<tm1a(EUCOMM)Wtsi>/Ldha<+>
- Ldlr: Ldlr<tm1(LDLR)Mae>/Ldlr<+> PMID:11076954; Ldlr<tm1Her>/Ldlr<tm1Her> PMID:17478727
- Lipa: Lipa<tm1Hodu>/Lipa<tm1Hodu> PMID:11290820
- Llgl2: Llgl2<tm1b(KOMP)Wtsi>/Llgl2<+>
- Lmod3: Lmod3<em1(IMPC)Mbp>/Lmod3<em1(IMPC)Mbp>
- Lncenc1: Lncenc1<em1Smoc>/Lncenc1<em1Smoc> PMID:33059001
- Lpl: Lpl<tm1Bres>/Lpl<tm1Bres> PMID:8675619; Lpl<tm1Sem>/Lpl<tm1Sem> PMID:7759497
- Lrig3: Lrig3<tm1.1Hhed>/Lrig3<tm1.1Hhed> PMID:27009049
- Ltap1: 4933434E20Rik<tm1a(EUCOMM)Wtsi>/4933434E20Rik<+>
- Ltbp1 (latent transforming growth factor beta binding protein 1): Ltbp1<tm1a(EUCOMM)Wtsi>/Ltbp1<tm1a(EUCOMM)Wtsi>
- Lyn: Lyn<tm1b(EUCOMM)Hmgu>/Lyn<tm1b(EUCOMM)Hmgu>
- Marchf9: Marchf9<tm1a(EUCOMM)Wtsi>/Marchf9<tm1a(EUCOMM)Wtsi>
- Mbtps1: Mbtps1<wrt>/Mbtps1<wrt>
- Mia2: Mia2<cpto>/Mia2<cpto> PMID:21807889
- Micos13: Micos13<tm1.1(KOMP)Vlcg>/Micos13<+>
- Miga2: Miga2<tm1a(KOMP)Wtsi>/Miga2<tm1a(KOMP)Wtsi>
- Mir122: Mir122<tm1.1Kgh>/Mir122<tm1.1Kgh> PMID:22820288; Mir122<tm1.1Apts>/Mir122<tm1.1Apts> PMID:22820290
- Morc2a: Morc2a<em1(IMPC)Wtsi>/Morc2a<+>
- mpc96H: mpc96H/mpc96H PMID:27534441
- Myzap: Myzap<em1(IMPC)J>/Myzap<em1(IMPC)J>
- Nab2: Nab2<tm1b(EUCOMM)Hmgu>/Nab2<tm1b(EUCOMM)Hmgu>
- Ncf1: Ncf1<em1(IMPC)Mbp>/Ncf1<em1(IMPC)Mbp>
- Ncoa3 (nuclear receptor coactivator 3): Ncoa3<tm1Jxu>/Ncoa3<tm1Jxu> PMID:18957541
- Ndst3: Ndst3<tm1.1Grob>/Ndst3<tm1.1Grob> PMID:18385133
- Ngdn: Ngdn<tm1b(EUCOMM)Wtsi>/Ngdn<+>
- Nipa1: Nipa1<tm1a(KOMP)Wtsi>/Nipa1<tm1a(KOMP)Wtsi>
- Npc1l1: Npc1l1<tm1Yaio>/Npc1l1<tm1Yaio> PMID:15671032
- Nr0b2: Nr0b2<tm1.1Mjev>/Nr0b2<tm1.1Mjev> PMID:18820241
- Nrxn1: Nrxn1<tm1b(KOMP)Wtsi>/Nrxn1<tm1b(KOMP)Wtsi>
- Nsf: Nsf<tm1b(KOMP)Mbp>/Nsf<+>
- Nsun2 (NOL1/NOP2/Sun domain family member 2): Nsun2<tm1a(EUCOMM)Wtsi>/Nsun2<tm1a(EUCOMM)Wtsi> PMID:24652767
- Nucks1: Nucks1<tm1b(EUCOMM)Hmgu>/Nucks1<tm1b(EUCOMM)Hmgu>
- Optn: Optn<tm1a(EUCOMM)Wtsi>/Optn<tm1a(EUCOMM)Wtsi>
- P2ry13: P2ry13<tm1Dgen>/P2ry13<tm1Dgen> PMID:20817122
- Pah: Pah<em1Skym>/Pah<em1Skym> PMID:33790381
- Palm: Palm<em1(IMPC)Wtsi>/Palm<em1(IMPC)Wtsi>
- Pcdhb13: Pcdhb13<em1(IMPC)Tcp>/Pcdhb13<em1(IMPC)Tcp>
- Pcsk5: Pcsk5<tm1b(KOMP)Mbp>/Pcsk5<+>
- Pcsk9: Pcsk9<tm1Jdh>/Pcsk9<tm1Jdh> PMID:15805190; Pcsk9<tm1.2Prat>/Pcsk9<tm1.2Prat> PMID:18666258; Pcsk9<tm2b(EUCOMM)Hmgu>/Pcsk9<tm2b(EUCOMM)Hmgu>
- Peak1: Peak1<em1(IMPC)J>/Peak1<em1(IMPC)J>
- Pemt: Pemt<tm1J>/Pemt<tm1J> PMID:12668679
- Pepd: Pepd<tm1b(KOMP)Wtsi>/Pepd<tm1b(KOMP)Wtsi>
- Pex2: Pex2<tm1Plf>/Pex2<tm1Plf> PMID:14673138
- Pex3: Pex3<tm1a(EUCOMM)Wtsi>/Pex3<tm1a(EUCOMM)Wtsi>
- Pgam5: Pgam5<tm1b(EUCOMM)Wtsi>/Pgam5<tm1b(EUCOMM)Wtsi>
- Pigh: Pigh<tm1.1(KOMP)Vlcg>/Pigh<+>
- Pkn2 (protein kinase N2): Pkn2<tm1b(KOMP)Wtsi>/Pkn2<+>
- Pla2g12b: Pla2g12b<hlb218>/Pla2g12b<hlb218> PMID:22912808; Pla2g12b<mpc96H>/Pla2g12b<mpc96H> PMID:27534441
- Plekhf2: Plekhf2<em1(IMPC)Wtsi>/Plekhf2<em1(IMPC)Wtsi>
- Pltp: Pltp<tm1Jia>/Pltp<tm1Jia> PMID:10079112
- Plvap (plasmalemma vesicle associated protein): Plvap<tm1.2Rvst>/Plvap<tm1.2Rvst> PMID:23237953
- Pnpla2 (patatin-like phospholipase domain containing 2): Pnpla2<tm1Rze>/Pnpla2<tm1Rze> PMID:16675698
- Pon3: Pon3<tm1Dmsh>/Pon3<tm1Dmsh> PMID:25477283
- Ppard: Ppard<tm1(PPARD)Bsls>/Ppard<tm1(PPARD)Bsls> PMID:21426320
- Ppp5c: Ppp5c<tm1a(EUCOMM)Wtsi>/Ppp5c<tm1a(EUCOMM)Wtsi>
- Prkab1: Prkab1<tm1b(KOMP)Wtsi>/Prkab1<tm1b(KOMP)Wtsi>
- Prkd3: Prkd3<tm1b(EUCOMM)Wtsi>/Prkd3<+>
- Ptcd3: Ptcd3<tm1.1(KOMP)Vlcg>/Ptcd3<+>
- Pycr2: Pycr2<m1J>/Pycr2<m1J> PMID:33734376
- Rab36: Rab36<tm1b(KOMP)Wtsi>/Rab36<tm1b(KOMP)Wtsi>
- Rab3gap2: Rab3gap2<tm1b(KOMP)Wtsi>/Rab3gap2<tm1b(KOMP)Wtsi>
- Rab5a: Rab5a<tm1b(KOMP)Wtsi>/Rab5a<tm1b(KOMP)Wtsi>
- Rad1: Rad1<tm1b(KOMP)Wtsi>/Rad1<+>
- Rapgef3: Rapgef3<tm1Skc>/Rapgef3<tm1Skc> PMID:23825225
- Rbpj: Rbpj<tm1b(EUCOMM)Hmgu>/Rbpj<+>
- Rgsc197: Rgsc197/Rgsc197<+>
- Rgsc273: Rgsc273/Rgsc273<+>
- Rgsc333: Rgsc333/Rgsc333<+>
- Rgsc391: Rgsc391/Rgsc391<+>
- Rgsc453: Rgsc453/Rgsc453<+>
- Rgsc528: Rgsc528/Rgsc528<+>
- Rgsc545: Rgsc545/Rgsc545<+>
- Rgsc663: Rgsc663/Rgsc663<+>
- Rgsc668: Rgsc668/Rgsc668<+>
- Rgsc733: Rgsc733/Rgsc733<+>
- Rgsc855: Rgsc855/Rgsc855<+>
- Rnf10: Rnf10<tm1b(KOMP)Wtsi>/Rnf10<tm1b(KOMP)Wtsi>; Rnf10<tm1a(KOMP)Wtsi>/Rnf10<tm1a(KOMP)Wtsi>
- Rnf180 (ring finger protein 180): Rnf180<em1(IMPC)J>/Rnf180<em1(IMPC)J>
- Rora: Rora<sg>/Rora<sg> PMID:9851961
- Rpia: Rpia<tm1a(KOMP)Wtsi>/Rpia<+>
- Rundc1: Rundc1<tm1a(EUCOMM)Wtsi>/Rundc1<+>
- Sag: Sag<tm1a(EUCOMM)Wtsi>/Sag<tm1a(EUCOMM)Wtsi>
- Samd1: Samd1<tm1Pfi>/Samd1<+> PMID:36810619
- Samd4: Samd4<m1Btlr>/Samd4<m1Btlr> PMID:24799716
- Sar1b: Sar1b<tm1a(EUCOMM)Wtsi>/Sar1b<+>; Sar1b<em1Emle>/Sar1b<+> PMID:33964306; Sar1b<em2Emle>/Sar1b<+> PMID:33964306
- Sec16b (SEC16 homolog B, endoplasmic reticulum export factor): Sec16b<tm1a(KOMP)Wtsi>/Sec16b<tm1a(KOMP)Wtsi>
- Sec24a: Sec24a<tm1a(KOMP)Wtsi>/Sec24a<tm1a(KOMP)Wtsi>
- Setd1a: Setd1a<tm1a(EUCOMM)Wtsi>/Setd1a<+>
- Sidt2: Sidt2<em1(IMPC)Wtsi>/Sidt2<em1(IMPC)Wtsi>
- Sik3: Sik3<tm1Htake>/Sik3<tm1Htake> PMID:22662228; Sik3<tm1a(EUCOMM)Hmgu>/Sik3<tm1a(EUCOMM)Hmgu>
- Slc16a2: Slc16a2<tm1a(KOMP)Wtsi>/Y; Slc16a2<tm1a(KOMP)Wtsi>/Slc16a2<tm1a(KOMP)Wtsi>
- Slc29a3: Slc29a3<em1(IMPC)Wtsi>/Slc29a3<em1(IMPC)Wtsi>
- Slc38a2: Slc38a2<tm1a(KOMP)Wtsi>/Slc38a2<+>
- Smc5: Smc5<tm1b(KOMP)Wtsi>/Smc5<+>
- Smc6: Smc6<tm1.1Arln>/Smc6<tm1.1Arln> PMID:23518413
- Snx5: Snx5<tm1a(KOMP)Wtsi>/Snx5<tm1a(KOMP)Wtsi>
- Sorbs2: Sorbs2<tm1.1(KOMP)Mbp>/Sorbs2<tm1.1(KOMP)Mbp>
- Sox17: Sox17<SHIVA>/Sox17<+> PMID:25141153
- Sox21: Sox21<em1(IMPC)Mbp>/Sox21<em1(IMPC)Mbp>
- Sptbn1: Sptbn1<tm1a(EUCOMM)Wtsi>/Sptbn1<+>
- Susd6: Susd6<tm1b(KOMP)Wtsi>/Susd6<tm1b(KOMP)Wtsi>
- Tars3: Tars3<em1Smoc>/Tars3<em1Smoc> PMID:37059185
- Tbl1xr1: Tbl1xr1<tm1b(EUCOMM)Hmgu>/Tbl1xr1<+>
- Tex261: Tex261<tm1b(EUCOMM)Wtsi>/Tex261<tm1b(EUCOMM)Wtsi>
- Tial1: Tial1<tm1b(EUCOMM)Wtsi>/Tial1<+>
- Tm6sf2: Tm6sf2<tm1a(KOMP)Wtsi>/Tm6sf2<tm1a(KOMP)Wtsi> PMID:27013658; Tm6sf2<em1Yech>/Tm6sf2<em1Yech> PMID:26774178; Tm6sf2<tm1b(KOMP)Wtsi>/Tm6sf2<tm1b(KOMP)Wtsi>
- Tmem203: Tmem203<em1(IMPC)H>/Tmem203<em1(IMPC)H>
- Tmem42: Tmem42<tm1b(KOMP)Wtsi>/Tmem42<tm1b(KOMP)Wtsi>
- Tmprss15: Tmprss15<tm1a(KOMP)Wtsi>/Tmprss15<tm1a(KOMP)Wtsi>
- Tnfsf4: Tnfsf4<Ath1-C57BL/6J>/? PMID:3128974
- Tnik: Tnik<tm1Teya>/Tnik<tm1Teya> PMID:27562646
- Tnip1: Tnip1<tm1b(EUCOMM)Hmgu>/Tnip1<tm1b(EUCOMM)Hmgu>
- Tnks (tankyrase, TRF1-interacting ankyrin-related ADP-ribose polymerase): Tnks<em1(IMPC)Hmgu>/Tnks<em1(IMPC)Hmgu>
- Trim56: Trim56<tm1a(EUCOMM)Wtsi>/Trim56<tm1a(EUCOMM)Wtsi>
- Trim8: Trim8<em1(IMPC)Wtsi>/Trim8<em1(IMPC)Wtsi>
- Trmt10a (tRNA methyltransferase 10A): Trmt10a<tm1a(EUCOMM)Wtsi>/Trmt10a<tm1a(EUCOMM)Wtsi>
- Ttc28: Ttc28<tm1b(EUCOMM)Hmgu>/Ttc28<tm1b(EUCOMM)Hmgu>
- Tti1: Tti1<em1(IMPC)J>/Tti1<+>
- Tuft1: Tuft1<tm1a(KOMP)Wtsi>/Tuft1<tm1a(KOMP)Wtsi>
- Tyk2: Tyk2<tm2b(EUCOMM)Hmgu>/Tyk2<tm2b(EUCOMM)Hmgu>
- Vil1: Vil1<em1(IMPC)Wtsi>/Vil1<em1(IMPC)Wtsi>
- Wdr27: Wdr27<em1(IMPC)Ccpcz>/Wdr27<em1(IMPC)Ccpcz>
- Wdtc1: Wdtc1<tm1a(KOMP)Wtsi>/Wdtc1<tm1a(KOMP)Wtsi>
- Wrap53: Wrap53<tm1b(EUCOMM)Wtsi>/Wrap53<+>
- Ywhab: Ywhab<tm1b(EUCOMM)Hmgu>/Ywhab<tm1b(EUCOMM)Hmgu>
- Zfand6: Zfand6<em1(IMPC)Mbp>/Zfand6<em1(IMPC)Mbp>
- Zfp182: Zfp182<tm1b(KOMP)Wtsi>/Zfp182<tm1b(KOMP)Wtsi>
- Zfp787: Zfp787<em1(IMPC)J>/Zfp787<em1(IMPC)J>
- Zfp84: Zfp84<tm1b(KOMP)Wtsi>/Zfp84<tm1b(KOMP)Wtsi>
- Zzef1: Zzef1<tm2.1(KOMP)Vlcg>/Zzef1<tm2.1(KOMP)Vlcg>
